# dipeptide import across plasma membrane

Organism: Rattus norvegicus
Source: Gene Ontology annotations
Aspect: biological process
Evidence codes: IBA biological aspect of ancestor; IDA direct assay; IEA electronic annotation; ISO sequence orthology; ISS sequence or structural similarity

The directed movement of a dipeptide from outside of a cell, across the plasma membrane and into the cytosol.

Genes annotated directly (5):
- Slc15a1 (solute carrier family 15 member 1): involved in, ISS; IBA; ISO
- Slc7a11 (solute carrier family 7 member 11): acts upstream of or within, ISO
- Slc15a4 (solute carrier family 15 member 4): involved in, ISS; IBA; ISO
- Slc15a2 (solute carrier family 15 member 2): involved in, IDA PMID:26320580; IDA PMID:34433568; IDA PMID:9915809; IBA; 2 more
- Slc15a3 (solute carrier family 15 member 3): involved in, ISS; IBA; IEA; ISO

Identifier: GO:0140206
Parent terms: is a dipeptide transmembrane transport; is a oligopeptide import across plasma membrane
